Organism: Xenopus tropicalis
Source: Gene Ontology annotations
Aspect: biological process
Evidence codes: IBA biological aspect of ancestor; IEA electronic annotation

Genes annotated directly (2):
- casr (calcium-sensing receptor): involved in, IBA
- pln (phospholamban): acts upstream of or within, IEA

Further genes annotated to more specific terms (22):
- akap6 (A-kinase anchoring protein 6)
- aplnr (apelin receptor)
- cacng1
- cacng6
- casq1 (calsequestrin 1)
- casq2 (calsequestrin 2)
- efhb (EF-hand domain family member B)
- fkbp1a (FKBP prolyl isomerase 1A)
- fkbp1b (FKBP prolyl isomerase 1B)
- fmr1 (fragile X messenger ribonucleoprotein 1)
- homer1 (homer scaffold protein 1)
- homer2 (homer scaffold protein 2)
- homer3 (homer scaffold protein 3)
- kcnk16 (potassium channel, two pore domain subfamily K, member 16)
- lgals3 (lectin, galactoside-binding, soluble, 3)
- LOC100496148 (galectin-4)
- LOC116406955 (galectin-3-like)
- npsr1 (neuropeptide S receptor 1)
- saraf
- tmem38a (transmembrane protein 38A)
- tmem38b (transmembrane protein 38B)
- trdn (triadin)

GO term: regulation of calcium ion transport
Any process that modulates the frequency, rate or extent of the directed movement of calcium ions into, out of or within a cell, or between cells, by means of some agent such as a transporter or pore.
Identifier: GO:0051924
Synonyms: regulation of calcium transport
Parent terms: is a regulation of metal ion transport
Regulates: regulates calcium ion transport
Child terms with annotated genes: negative regulation of calcium ion transport (2); positive regulation of calcium ion transport (5); regulation of calcium ion import (3); regulation of calcium ion import into sarcoplasmic reticulum (1); regulation of calcium ion transmembrane transport (14); regulation of store-operated calcium entry (5)
